# RXRB (retinoid X receptor beta)

Organism: Homo sapiens
Source: ChEA3 tissue library, brain
Content: genes co-expressed with the factor in samples of this tissue

Co-expressed genes (300):
GDI1, KLC2, GRK2, FKBP8, ATN1, GRINA, DNAJB2, PPP2R5B, SCAMP5, MINK1, TLE5, MAPK8IP3, APBB1, FAM131B, TOM1L2, EEF1A2, DLG4, BRSK1, CLIP2, PDZD4, CLSTN3, GPR162, PIP5K1C, TMEM151B, MTSS2,
SPOCK2, RUSF1, RUSC2, MAPRE3, CLSTN1, SLC22A17, GNB1, ENO2, NRXN2, DAB2IP, NISCH, WBP2, CEP170B, TMEM59L, ATP1A1, CNTNAP1, ANAPC2, KIFC2, ATP1A3, GABBR1, NDRG4, CLIP3, PSAP, SYNGR1, ADGRL1,
THRA, FAIM2, CBX7, IGSF8, KCNC3, KIF1A, GSK3A, PHYHIP, SBF1, GOLGA7B, TNPO2, MAPK8IP1, ATP6V1G2, SCAF1, CTIF, PRRT2, ABCA3, MEF2D, IQSEC3, ARHGEF25, ZER1, PRRC2A, SH3GLB2, GNAO1, ABTB1,
SEPTIN5, CPLX2, RP5-1187M17.10, MAPK8IP2, CIC, CAMTA2, DMTN, NYAP1, AP2M1, DNAJC5, SLC8A2, LYNX1, STXBP1, IQSEC2, APLP1, GIT1, ARHGAP23, ADAM11, ADD1, PPP1R9B, SUN2, PTPA, DIRAS1, ACAP3, NFIX,
ASPNAT, GGT7, KLHDC3, HID1, NCDN, EVI5L, STX1B, ATP13A2, LGI3, JPH4, RAB3A, ZBTB4, PPFIA3, MAP4, ATP6AP1, KNDC1, KCNJ9, JPH3, ATXN7L3, SLC12A5, SV2A, FBXO41, HCN2, HR, TESK1,
ITM2C, DCTN1, TUBB4A, CADM4, SPRYD3, ZC3H7B, NAPA, MAP3K10, MLLT6, ADGRB2, PNPLA6, TNK2, PACSIN1, STMN3, IRF2BP1, ATP6V0E2, MEGF8, PRKAR1B, NLGN2, SIRPA, DNM1, ARF3, ALDOC, CD99L2, LMTK3,
PEA15, ST6GALNAC6, CAMK2B, ANXA6, MTCH1, SCN1B, NCS1, CDH22, MT-ND2, CACNG7, UNC5A, HDAC5, IQSEC1, FBXO44, SPTBN2, TMEM63C, PRKACA, NDFIP1, CADM3, OGDHL, SFXN3, MADD, ARHGEF17, ADORA1, GNAS,
SLC6A17, GABRD, SAMD14, AGAP3, SREBF2, MCF2L, ATP2A2, BTBD2, ABHD8, SCRT1, SRCIN1, RHOB, TMCC2, RUNDC3A, TPPP, PLEKHM2, B4GAT1, REEP2, DKK3, ITPK1, PKD1, CAMKK2, SYP, ABLIM3, NBL1,
SNPH, PPP1R12C, TNXB, KCNAB2, AJM1, PRRT1, RAB11FIP5, NDRG2, SYN1, USP20, SNAP91, MAPT, ITM2B, SH3GL2, PRNP, KCTD2, CLPTM1, SEZ6L2, CRTC1, CTSF, TAOK2, RTN1, PLD3, SPOCK1, SLC17A7,
SNRNP70, HK1, TOLLIP, ABCA2, LENG8, EPB41L1, CEND1, ARHGEF2, YPEL3, NPTX1, PSD, TNFSF12, GABARAPL1, SLC6A7, TTBK1, BEGAIN, ENTPD6, KIAA0513, TEF, MLF2, TRIM3, ROGDI, KLC1, KIF3C, USF2,
AC255361.1, GALNT9, BSG, PPP2R2C, DGKZ, CKMT1B, SNCB, NEURL1, ATP6V0A1, NEURL4, LRRC4B, PALM, GRIK5, ZNF358, SHISA4, PFKP, NRBP2, CPLX1, TBC1D9B, PANX2, TLE2, MT-ND4L, FBXL16, GRIN2C, PSD2,
SGSM2, RAB6B, GRAMD1B, PTK2B, TMEM240, MGAT3, ACO2, SLC25A23, CALM3, RNF112, SLC6A1, PPFIA4, NFE2L1, PIP4K2B, CALCOCO1, PITPNM1, INTS1, LHFPL4, SHANK1, APP, SIN3B, ACTR1B, PRKCZ, PI4KA, PRKCG
